Organism: Danio rerio
Source: Gene Ontology annotations
Aspect: molecular function
Evidence codes: IBA biological aspect of ancestor; IDA direct assay; IEA electronic annotation; ISS sequence or structural similarity

Genes annotated directly (7):
- ddhd1b (DDHD domain containing 1b): enables, IBA
- abhd12 (abhydrolase domain containing 12, lysophospholipase): enables, ISS
- abhd8a (abhydrolase domain containing 8a): enables, IBA
- abhd5b (abhydrolase domain containing 5, lysophosphatidic acid acyltransferase b): enables, IBA
- pla2g4ab (phospholipase A2, group IVAb (cytosolic, calcium-dependent)): enables, IDA PMID:26644349; IEA
- pla2g4aa (phospholipase A2, group IVAa (cytosolic, calcium-dependent)): enables, IDA PMID:26644349; IEA
- lipia (lipase Ia): enables, IBA; IEA

Genes annotated directly: enables, IEA (12):
pla2g4f.1, zgc:101699, zmp:0000000629, pnpla8, pla2g4f.2, pla2g4c, plb1, pla2g4cl1, si:ch73-55i23.1, si:dkey-177p2.18, plbd1b, lipib

Further genes annotated to more specific terms (45):
pnpla7b, plcb4b, plcb1, napepld, plce1, plaat1, plcb2, pld6, enpp2l, si:ch211-117n7.6, plcl2, proca1, pnpla6, plch1, pla2g6, pld1a, plcd3a, lplb, pla2g1b, plaat1l.2, rarres3, plch2a, plcd3b, smpd1, notum1a,
si:ch211-168k14.2, lpl2a, plcb4a, plch2b, pld1b, plcl1, abhd4, pla2g3, plcb1l, plaat1l.1, plcd4b, pla2g12b, plcd4a, pld2, phospho1, gdpd3b, si:ch211-260p9.3, plcb3, pla1a, plcd1b

GO term: glycerophospholipase activity
Catalysis of the hydrolysis of a glycerophospholipid.
Identifier: GO:0004620
Synonyms: glycerophospholipid hydrolase activity
Parent terms: is a phospholipase activity
Child terms with annotated genes: A2-type glycerophospholipase activity (18); C-type glycerophospholipase activity (20); D-type glycerophospholipase activity (7); A1-type glycerophospholipase activity (17)
